transcriptional activator activity, RNA polymerase II core promoter proximal region sequence-specific binding (GO:0001077)
Caenorhabditis elegans, WormEnrichr library Coexpression Predicted GO Molecular Function 2018

Set type: genes predicted for the term from their co-expression with genes already linked to it

Genes (101):
ceh-20, lin-10, unc-129, atf-6, ceh-37, plr-1, egl-30, ldb-1, wdr-60, gldi-4, ebax-1, nsy-4, F47G4.4, pbrm-1, nab-1, lin-40, nuaf-6, his-72, eya-1, unc-86, rab-14, daf-19, egl-46, ugt-50, sucl-1,
hmg-1.2, ags-3, atf-2, epg-7, mig-2, sym-2, rga-2, cst-1, goa-1, lin-39, ttx-1, lgg-2, marc-4, let-19, dsh-1, rgs-1, mig-10, scpl-3, F54E7.9, hrpa-2, exc-4, fox-1, cfz-2, cpd-2, ceh-34,
mls-2, syg-2, mbk-2, pptr-1, unc-130, flh-2, lin-26, syd-9, let-526, cwn-2, rhgf-2, dct-1, pros-1, lsy-2, unc-115, lgl-1, aqp-2, jmjd-3.1, arf-1, sfrp-1, syd-2, tth-1, exc-9, efn-2, mps-2,
ceh-27, T10B5.4, mec-8, F14B4.1, hlh-2, C56E6.2, epc-1, dma-1, twf-2, pha-4, epg-9, pab-2, elt-6, eat-16, ceh-32, hbl-1, C17H11.6, ttyh-1, ceh-22, dpy-27, rabr-1, mig-15, ceh-30, fkb-1, grdn-1,
dhhc-1
